regulation of ARF protein signal transduction
Saccharomyces cerevisiae S288C, Gene Ontology annotations

Any process that modulates the frequency, rate or extent of ARF protein signal transduction.

Identifier: GO:0032012
Parent terms: is a regulation of small GTPase mediated signal transduction
Regulates: regulates ARF protein signal transduction
Child terms with annotated genes: positive regulation of ARF protein signal transduction (1)
Aspect: biological process
Evidence codes: IBA biological aspect of ancestor; IEA electronic annotation

Genes annotated directly (1):
- SPS18 (Sps18p): involved in, IBA

Genes annotated directly: involved in, IEA (5):
GEA1, GEA2, SEC7, SYT1, YEL1
